METHYLPREDNISOLONE
Homo sapiens, Enrichr library DGIdb Drug Targets 2024

Set type: protein targets of a drug or compound
Resource: https://dgidb.org/

Genes (13):
- CXCL10 (C-X-C motif chemokine ligand 10)
- BCL2 (BCL2 apoptosis regulator)
- IFNG (interferon gamma)
- NFE2L2 (NFE2 like bZIP transcription factor 2)
- IL5 (interleukin 5)
- CD80 (CD80 molecule)
- MYC (MYC proto-oncogene, bHLH transcription factor)
- AR (androgen receptor)
- TP53 (tumor protein p53)
- BDNF (brain derived neurotrophic factor)
- NR3C1 (nuclear receptor subfamily 3 group C member 1)
- IL2RA (interleukin 2 receptor subunit alpha)
- ANXA1 (annexin A1)
